Gene list: Proteinuria
Species: Homo sapiens
Database: Harmonizome dataset ClinVar Gene-Phenotype Associations 2025
Link: https://www.ncbi.nlm.nih.gov/medgen/C0950123
Set type: phenotype
Association: gene-phenotype associations by crowd-sourced curation
Measurement: genetic association by literature curation

Genes (7):
- CLCNKB (chloride voltage-gated channel Kb)
- CUBN (cubilin)
- INF2 (inverted formin 2)
- NPHS2 (NPHS2 stomatin family member, podocin)
- TBX18 (T-box transcription factor 18)
- CLCN5 (Cl-/H+ antiporter 5)
- COL4A3 (collagen type IV alpha 3 chain)
